Organism: Canis lupus familiaris
Source: Gene Ontology annotations
Aspect: biological process
Evidence codes: IEA electronic annotation

Genes annotated directly (2):
- RIOK3 (RIO kinase 3): involved in, IEA
- EPG5 (ectopic P-granules 5 autophagy tethering factor): involved in, IEA

GO term: cellular response to dsDNA
Any process that results in a change in state or activity of a cell (in terms of movement, secretion, enzyme production, gene expression, etc.) as a result of a double-stranded DNA stimulus.
Identifier: GO:1990786
Parent terms: is a cellular response to nitrogen compound; is a response to dsDNA
